Transcription factor: AT3G24120 (part 6 of 7)
Species: Arabidopsis thaliana
Database: AGRIS AtRegNet

DAP-seq targets, PMID 27203113, continued:
AT5G54200, AT5G54210, AT5G54220, AT5G54240, AT5G54300, AT5G54340, AT5G54350, AT5G54360, AT5G54375, AT5G54420, AT5G54480, AT5G54520, AT5G54530, AT5G54540, AT5G54560, AT5G54569, AT5G54580, AT5G54585, AT5G54620, AT5G54630, AT5G54660, AT5G54661, AT5G54700, AT5G54710, AT5G54720,
AT5G54750, AT5G54760, AT5G54780, AT5G54790, AT5G54820, AT5G54830, AT5G54860, AT5G54880, AT5G54890, AT5G54910, AT5G54920, AT5G54930, AT5G54940, AT5G54950, AT5G54970, AT5G54980, AT5G54990, AT5G55040, AT5G55045, AT5G55050, AT5G55060, AT5G55125, AT5G55210, AT5G55220, AT5G55270,
AT5G55350, AT5G55380, AT5G55440, AT5G55510, AT5G55530, AT5G55560, AT5G55565, AT5G55570, AT5G55600, AT5G55640, AT5G55660, AT5G55670, AT5G55680, AT5G55690, AT5G55720, AT5G55770, AT5G55790, AT5G55800, AT5G55830, AT5G55840, AT5G55860, AT5G55870, AT5G55896, AT5G55950, AT5G55960,
AT5G55970, AT5G55980, AT5G56040, AT5G56061, AT5G56070, AT5G56120, AT5G56160, AT5G56190, AT5G56200, AT5G56240, AT5G56260, AT5G56310, AT5G56325, AT5G56350, AT5G56365, AT5G56368, AT5G56369, AT5G56370, AT5G56380, AT5G56390, AT5G56400, AT5G56420, AT5G56440, AT5G56452, AT5G56460,
AT5G56520, AT5G56530, AT5G56544, AT5G56560, AT5G56570, AT5G56610, AT5G56690, AT5G56700, AT5G56730, AT5G56745, AT5G56747, AT5G56790, AT5G56800, AT5G56810, AT5G56820, AT5G56830, AT5G56840, AT5G56850, AT5G56865, AT5G56880, AT5G56890, AT5G56900, AT5G56920, AT5G56960, AT5G56975,
AT5G56980, AT5G57000, AT5G57035, AT5G57040, AT5G57060, AT5G57070, AT5G57080, AT5G57100, AT5G57120, AT5G57123, AT5G57126, AT5G57130, AT5G57181, AT5G57200, AT5G57210, AT5G57230, AT5G57250, AT5G57270, AT5G57290, AT5G57330, AT5G57340, AT5G57345, AT5G57370, AT5G57391, AT5G57400,
AT5G57460, AT5G57480, AT5G57500, AT5G57510, AT5G57535, AT5G57567, AT5G57580, AT5G57610, AT5G57640, AT5G57670, AT5G57700, AT5G57710, AT5G57770, AT5G57785, AT5G57790, AT5G57815, AT5G57820, AT5G57830, AT5G57840, AT5G57860, AT5G57885, AT5G57887, AT5G57950, AT5G57970, AT5G58005,
AT5G58030, AT5G58090, AT5G58110, AT5G58120, AT5G58200, AT5G58210, AT5G58280, AT5G58300, AT5G58340, AT5G58370, AT5G58375, AT5G58390, AT5G58400, AT5G58410, AT5G58412, AT5G58420, AT5G58450, AT5G58510, AT5G58530, AT5G58570, AT5G58595, AT5G58610, AT5G58640, AT5G58660, AT5G58680,
AT5G58720, AT5G58750, AT5G58787, AT5G58790, AT5G58810, AT5G58820, AT5G58830, AT5G58840, AT5G58880, AT5G58900, AT5G58920, AT5G58930, AT5G58950, AT5G58980, AT5G59050, AT5G59055, AT5G59080, AT5G59100, AT5G59110, AT5G59130, AT5G59170, AT5G59190, AT5G59210, AT5G59230, AT5G59250,
AT5G59260, AT5G59270, AT5G59305, AT5G59330, AT5G59350, AT5G59360, AT5G59410, AT5G59450, AT5G59470, AT5G59480, AT5G59530, AT5G59540, AT5G59610, AT5G59650, AT5G59660, AT5G59662, AT5G59680, AT5G59690, AT5G59700, AT5G59732, AT5G59740, AT5G59760, AT5G59770, AT5G59830, AT5G59840,
AT5G59850, AT5G59860, AT5G59930, AT5G59940, AT5G59945, AT5G59960, AT5G59990, AT5G60030, AT5G60060, AT5G60080, AT5G60090, AT5G60140, AT5G60150, AT5G60160, AT5G60170, AT5G60190, AT5G60250, AT5G60285, AT5G60310, AT5G60335, AT5G60350, AT5G60370, AT5G60390, AT5G60400, AT5G60430,
AT5G60548, AT5G60570, AT5G60580, AT5G60590, AT5G60610, AT5G60630, AT5G60670, AT5G60680, AT5G60700, AT5G60710, AT5G60720, AT5G60750, AT5G60760, AT5G60800, AT5G60820, AT5G60930, AT5G60945, AT5G60990, AT5G61100, AT5G61110, AT5G61120, AT5G61140, AT5G61190, AT5G61200, AT5G61220,
AT5G61228, AT5G61240, AT5G61260, AT5G61280, AT5G61300, AT5G61310, AT5G61330, AT5G61345, AT5G61350, AT5G61360, AT5G61400, AT5G61445, AT5G61470, AT5G61510, AT5G61530, AT5G61540, AT5G61560, AT5G61570, AT5G61590, AT5G61620, AT5G61630, AT5G61670, AT5G61710, AT5G61820, AT5G61865,
AT5G61920, AT5G61940, AT5G61950, AT5G61970, AT5G61990, AT5G62065, AT5G62080, AT5G62110, AT5G62130, AT5G62140, AT5G62210, AT5G62240, AT5G62340, AT5G62370, AT5G62400, AT5G62420, AT5G62440, AT5G62460, AT5G62510, AT5G62550, AT5G62560, AT5G62570, AT5G62580, AT5G62623, AT5G62650,
AT5G62710, AT5G62720, AT5G62730, AT5G62750, AT5G62780, AT5G62800, AT5G62820, AT5G62840, AT5G62860, AT5G62865, AT5G62890, AT5G62900, AT5G62910, AT5G62950, AT5G62960, AT5G62970, AT5G62998, AT5G63040, AT5G63063, AT5G63070, AT5G63087, AT5G63120, AT5G63130, AT5G63135, AT5G63150,
AT5G63170, AT5G63190, AT5G63195, AT5G63230, AT5G63250, AT5G63260, AT5G63300, AT5G63340, AT5G63350, AT5G63370, AT5G63390, AT5G63410, AT5G63440, AT5G63480, AT5G63490, AT5G63550, AT5G63620, AT5G63630, AT5G63640, AT5G63680, AT5G63690, AT5G63700, AT5G63710, AT5G63740, AT5G63820,
AT5G63930, AT5G63940, AT5G63941, AT5G63960, AT5G63990, AT5G64010, AT5G64030, AT5G64090, AT5G64160, AT5G64170, AT5G64180, AT5G64190, AT5G64220, AT5G64230, AT5G64270, AT5G64320, AT5G64341, AT5G64342, AT5G64343, AT5G64380, AT5G64395, AT5G64400, AT5G64401, AT5G64420, AT5G64430,
AT5G64450, AT5G64480, AT5G64490, AT5G64500, AT5G64501, AT5G64540, AT5G64550, AT5G64552, AT5G64572, AT5G64590, AT5G64600, AT5G64640, AT5G64650, AT5G64670, AT5G64680, AT5G64685, AT5G64690, AT5G64710, AT5G64735, AT5G64790, AT5G64816, AT5G64820, AT5G64830, AT5G64850, AT5G64880,
AT5G64950, AT5G64970, AT5G65015, AT5G65030, AT5G65040, AT5G65100, AT5G65120, AT5G65130, AT5G65166, AT5G65170, AT5G65180, AT5G65207, AT5G65220, AT5G65240, AT5G65260, AT5G65274, AT5G65290, AT5G65300, AT5G65305, AT5G65340, AT5G65380, AT5G65400, AT5G65440, AT5G65445, AT5G65470,
AT5G65480, AT5G65490, AT5G65500, AT5G65520, AT5G65530, AT5G65550, AT5G65560, AT5G65575, AT5G65609, AT5G65620, AT5G65660, AT5G65676, AT5G65685, AT5G65687, AT5G65760, AT5G65820, AT5G65840, AT5G65850, AT5G65860, AT5G65900, AT5G65910, AT5G65925, AT5G65980, AT5G65990, AT5G66000,
AT5G66010, AT5G66050, AT5G66053, AT5G66070, AT5G66080, AT5G66120, AT5G66150, AT5G66220, AT5G66250, AT5G66270, AT5G66290, AT5G66310, AT5G66330, AT5G66370, AT5G66390, AT5G66440, AT5G66470, AT5G66530, AT5G66535, AT5G66558, AT5G66560, AT5G66567, AT5G66590, AT5G66600, AT5G66631,
AT5G66650, AT5G66710, AT5G66720, AT5G66770, AT5G66810, AT5G66815, AT5G66817, AT5G66820, AT5G66830, AT5G66890, AT5G66900, AT5G66910, AT5G66940, AT5G66960, AT5G66980, AT5G67050, AT5G67140, AT5G67150, AT5G67170, AT5G67200, AT5G67220, AT5G67265, AT5G67290, AT5G67340, AT5G67350,
AT5G67385, AT5G67390, AT5G67410, AT5G67430, AT5G67490, AT5G67540, AT5G67610, AT5G67620, AT5G67640, AT5MAT, ATA1, ATA27, ATAB2, ATAF1, ATAF2, ATARCA, AtATG18a, ATATH8, ATB BETA, ATB' DELTA, ATB' GAMMA, ATB2, ATBCAT-5, ATBET12, ATBETAFRUCT4,
ATBRXL2, ATC, ATCAD4, AtCaN2, ATCES1, ATCHR12, ATCHX1, ATCHX5, ATCHX7, ATCHX8, ATCOAE, ATCRT1, ATCS, ATCSA-1, ATCSLA09, ATCSLA15, ATCSLB05, ATCSLC08, ATDOF4.2, ATE1, ATE2, ATE2F2, ATERDJ2A, ATERDJ3A, ATERDJ3B,
ATFP8, ATG10, ATG13, ATG18B, ATG18C, ATG18D, ATG18G, ATG2, ATG3, ATG6, ATG8B, ATG8E, ATG8F, ATG8G, ATG8H, ATGA2OX1, ATGP4, ATGSTF13, ATH13, ATH9, ATHAL3B, ATHB-15, AtHB23, ATHB54, ATHM2,
ATHM3, ATHSRP54A, ATHXK4, ATI1, ATIM, AtIPCS1, AtIPCS2, AtIPCS3, ATJ6, ATK3, ATK4, AtkdsA1, ATKDSA2, ATKRS-1, ATL15, ATL2, ATL3, ATL4, ATL43, ATL5, ATL63, ATL8, ATL9, AtLEA4-1, ATLIG4,
ATM, ATM1, ATMAK3, ATMAP4K ALPHA1, ATMAP65-6, ATMDAR2, ATMIN7, ATML1, ATMND1, ATMRK1, ATMS1, AtMT4b, AtMYB103, ATMYC1, ATN, ATN1, AtNug2, ATOBGM, ATOEP16-2, ATOZI1, ATP-PRT1, ATP-PRT2, ATP5, ATPC1, ATPC2,
ATPD, ATPMEPCRC, ATPMEPCRD, AtPOT1b, ATPP2-B3, ATPXG2, ATR, ATR2, ATRER1A, ATRER1C1, ATRPAC42, ATRX, ATRZ-1A, AtRZ-1c, ATS, ATS1, ATS2, ATS3, ATSAC1, ATSAC1B, ATSDI1, AtSec20, ATSERAT3;1, ATSMC2, ATSPO11-1,
AtSPO22, ATSPS4F, ATSRL1, ATSTE24, ATSUV3, ATSYTF, ATTPS6, ATTRX4, ATU2AF65A, ATVPS33, ATWHY2, ATX1, ATX2, ATXR2, ATXR6, ATYKT62, AUF1, AUF2, AUG1, AUG2, AUG3, AUG4, AUG5, AUG7, AUL1,
AUR1, AUR3, AUX1, AVA-P1, AVA-P2, AVA-P4, AVP1, AXL, AXR1, AXR3, AXR4, AXS2, AZG1, AZG2, B ALPHA, B120, B160, B70, B73, BAC2, BAG1, BAG2, BAG4, BAG5, BAG6,
BAG7, BAK1, BAM1, BAM2, BAM3, BAM4, BAM5, BAM6, BAM7, BAP2, BARD1, BARS1, BAS, BAS1, BASS2, BAT1, BAT5, BBD1, BBX10, BBX12, BBX13, BBX17, BBX21, BBX26, BBX27,
BBX28, BBX29, BBX31, BBX9, BCA3, BCA5, BCA6, BCAT-1, BCAT-2, BCAT3, BCAT4, BCCP2, BCDH BETA1, BCE2, BCS1, BDG1, BEE1, BEE3, BEH3, BEH4, BEL1, BEL10, BEN1, BET10, BET9,
BETA-OHASE 2, BETA-TIP, BETA-UP, BETA-VPE, BETAG4, BFN1, BFT, BG3, BG5, BGAL1, BGAL12, BGAL14, BGAL16, BGAL2, BGAL3, BGAL5, BGAL7, BGAL9, BGL2, BGLU11, BGLU12, BGLU15, BGLU16, BGLU17, BGLU18,
BGLU19, BGLU21, BGLU24, BGLU25, BGLU28, BGLU3, BGLU31, BGLU36, BGLU4, BGLU41, BGLU43, BGLU44, BGLU45, BGLU46, BGLU47, BGLU5, BGLU7, bHLH071, bHLH104, bHLH11, bHLH115, bHLH121, BHLH32, bHLH34, bHLH38,
bHLH39, BHLH92, BI1, BIA1, BIG, BIK1, BIL4, BIM2, BIM3, BIO1, BIP2, BIR6, BKI1, BLH11, BLH2, BLH3, BLH4, BLH7, BLH8, BLI, BLOS2, BLT, BME3, BMY3, BNQ2,
BOA, BOB1, BON1, BON2, BOP1, BOR1, BOR5, BOU, BPA1, BPC1, BPC2, BPC3, BPC4, BPC7, BPEp, BPG2, BPM2, BPM4, BPM5, BPS3, BR6OX1, BR6OX2, BRCA1, BRCC36B, BRD4,
BRG1, BRG2, BRG3, BRH1, BRI1, BRIZ1, BRIZ2, BRL1, BRL2, BRL3, BRM, BRX, BRX-LIKE3, BRXL4, BSH, BSK1, BSK2, BSK3, BSK4, BSK6, BSK8, BSL1, BSL2, BSL3, BSMT1,
BST1, BSU1, BT1, BT3, BT4, BT5, BTI2, BTI3, BTR1L, BTS, BUB3.1, BUBR1, BUD2, BUG22, BXL1, BXL2, BXL3, bZIP16, BZIP17, bZIP19, bZIP2, bZIP23, BZIP24, BZIP25, BZIP27,
BZIP28, bZIP4, bZIP43, bZIP44, bZIP48, bZIP5, bZIP52, BZIP53, bZIP58, bZIP6, BZIP60, bZIP68, bZIP7, bZIP70, bZIP75, BZO1, BZO2H1, BZO2H3, BZR1, c-NAD-MDH1, C/VIF1, C/VIF2, C2, C4H, CA2,
CAB1, CAB3, CAC2, CAD1, CAD3, CAD5, CAF1, CAF1a, CAF1b, CAF2, CAK4, CALS1, CALS5, CalS7, CAM1, CAM4, CAM5, CAM6, CAM7, CAM8, CAM9, CAMS1, CAN, Cand1, CAND1,
Cand3, Cand6, Cand7, CAO, CARB, CaS, CAS1, CASP, CASP2, CASP5, CAT1, CAT2, CAT3, CAT4, CAT5, CAT6, CAT7, CAT8, CAT9, CAX1, CAX11, CAX2, CAX3, CAX4, CAX6,
CAX7, CAX9, CB5-A, CB5-B, CB5-C, CB5-E, CB5LP, CBF1, CBL, CBL1, CBL10, CBL2, CBL3, CBL5, CBL7, CBL8, CBL9, CBP20, CBP60G, CBSX4, CBSX5, CBSX6, CCA1, CCB3, CCB4,
CCC1, CCD1, CCD8, CCH, CCL, CCOAMT, CCP1, CCP3, CCR1, CCR2, CCR3, CCR4, CCS52A2, CCT, CCT2, CCX4, CDC2, CDC20.1, CDC20.2, CDC20.4, CDC25, CDC27a, CDC45, CDC48B, CDC6,
CDEF1, CDF1, CDF2, CDF3, CDG1, CDI, CDKB1;1, CDKB1;2, CDKB2;1, CDKB2;2, CDKC2, CDKC;1, CDKD1;3, CDL1, CDPK2, CDPK6, CDPMEK, CDR1, CDS1, CDS2, CDS4, CDS5, CDSP32, CDT1B, CEF,
CEG, CEL5, CEN2, CENP-C, CEP3, CER1, CER10, CER2, CER3, CER4, CER7, CER9, CERK1, CESA1, CESA10, CESA2, CESA4, CESA5, CESA6, CESA9, CEV1, CF9, CFM2, CFM3A, CFM3B,
CGL1, CGLD27, CHAL, CHAT, CHC1, CHIA, ChiC, CHL, CHL-CPN10, ChlAKR, CHLI1, CHLM, CHR11, CHR17, CHR18, CHR24, chr31, CHR34, CHR4, CHR40, CHR42, CHR5, CHR8, CHUP1, CHX10,
CHX11, CHX14, CHX17, CHX18, CHX19, CHX2, CHX26, CHX3, CHX4, CHX6A, CHX6B, CHX9, CHY1, CIA2, CIB5, cICDH, CID10, CID12, CID13, CID4, CID5, CID6, CID7, CID9, CIL,
CINV1, CINV2, CIP1, CIP111, CIP4.1, CIP7, CIP8, CIPK1, CIPK12, CIPK13, CIPK15, CIPK16, CIPK17, CIPK18, CIPK19, CIPK20, CIPK22, CIPK23, CIPK25, CIPK26, CIPK3, CIPK4, CIPK5, CIPK7, CIPK9,
CK1, CKA1, CKA2, CKA3, CKB1, CKB2, CKB3, CKB4, CKI1, ckl12, CKL13, CKL2, ckl4, CKL6, ckl7, ckl8, CKS, CKS1, CKS2, CKX1, CKX2, CKX3, CKX5, CKX6, CKX7,
CLA1, CLASP, CLC-B, CLC-C, CLC-D, CLC-F, CLC2, CLE1, CLE10, CLE11, CLE14, CLE17, CLE19, CLE2, CLE21, CLE25, CLE26, CLE27, CLE3, CLE4, CLE40, CLE41, CLE43, CLE44, CLE45,
CLE5, CLE6, CLE7, CLF, CLH1, CLL2, CLO4, CLP2, CLPB2, CLPB3, CLPC1, CLPP4, CLPP5, CLPR1, CLPR4, CLPS3, CLS, CLT1, CLT2, CLT3, CLUB, CLV1, CLV2, CLV3, CM2,
CM3, CML11, CML23, CML30, CML37, CML41, CML42, CML43, CMPG1, CMPG2, CMT2, CMT3, CNBT1, CNGC1, CNGC10, CNGC12, CNGC13, CNGC14, CNGC15, CNGC17, CNGC18, CNGC19, CNGC3, CNGC4, CNGC5,
CNGC6, CNGC7, CNGC8, CNI1, CNX1, CNX2, CNX3, CNX7, COAD, COB, COBL1, COBL11, COBL5, COBL6, COBL7, COBL8, COG0212, COI1, COL1, COL2, COL3, COL4, COL5, COL9, COP1,
COP8, COP9, COPT3, COQ3, COR15A, COR15B, COR27, COR314-TM2, COR413-PM1, COR413IM1, COV1, COW1, COX10, COX15, COX6B, CP1, CP29, CP33, CPA, CPC, CPD, CPFTSY, cpHsc70-1, cpHsc70-2, CPI1,
CPISCA, CPK1, CPK14, CPK15, CPK16, CPK18, CPK2, CPK20, CPK21, CPK22, CPK23, CPK25, CPK26, CPK27, CPK28, CPK29, CPK31, CPK33, CPK34, CPK4, CPK5, CPK6, CPK7, CPK9, CPL1,
CPL2, CPL3, CPL4, CPN10, CPN20, CPN60A, Cpn60alpha2, Cpn60beta2, Cpn60beta3, CPNIFS, CPR1, CPSF160, CPSF30, CPSRP54, CPSUFE, CPT, cPT1, cPT4, cPT6, cPT9, CPUORF47, CPUORF7, CR4, CR88, CRA1,
CRC, CRCK1, CRCK3, CRD1, CRF1, CRF10, CRF11, CRF2, CRF3, CRF4, CRF6, CRF7, CRF8, CRK, CRK10, CRK11, CRK12, CRK15, CRK18, CRK19, CRK2, CRK20, CRK23, CRK29, CRK3,
CRK31, CRK32, CRK33, CRK37, CRK38, CRK39, CRK41, CRK42, CRK5, CRK6, CRK8, CRL2, CRLK1, CRLK2, CRN, CRP4, CRR2, CRR21, CRR22, CRR28, CRR4, CRR41, CRR42, CRR7, CRS1,
CRSH, CRT1a, CRT3, CRTISO, CRY1, CRY2, CRY3, CSA1, CSD1, CSD3, CSI1, CSLA03, CSLA11, CSLB02, CSLB03, CSLB04, CSLB06, CSLC04, CSLC12, CSLC5, CSLC6, CSLD2, CSLD4, CSLD5, CSLD6,
CSLE1, CSLG1, CSLG2, CSLG3, CSN5A, CSN5B, CSN6A, CSN6B, CSP3, CSP41A, CSR1, CSY1, CSY3, CSY5, CT-BMY, CTC1, CTEXP, CTF18, CTF2A, CTF2B, CTF7, CTL2, CUC3, CUE1, CUL1,
CUL2, CUL3B, CUL4, CVL1, CVP2, CW14, CW7, CW9, cwINV4, CXE13, CXE16, CXE17, CXE18, CXE20, CXE5, CXIP1, CXIP2, CYC1BAT, CYC3B, CYCA1;1, CYCA1;2, CYCA2;1, CYCA2;4, CYCA3;2, CYCA3;3,
CYCA3;4, CYCB1;1, CYCB1;3, CYCB1;4, CYCB1;5, CYCB2;2, CYCB2;3, CYCD1;1, CYCD3;1, CYCD3;2, CYCD3;3, CYCD5;1, CYCD6;1, CYCH;1, CYCJ18, CYCP1;1, CYCP3;2, CYCP4;1, CYCP4;2, CYCP4;3, CYCT1;4, CYL1, CYP5, CYP51G1, CYP51G2,
CYP702A1, CYP702A3, CYP702A4P, CYP702A6, CYP702A7P, CYP702A8, CYP703A2, CYP704A1, CYP704A2, CYP705A1, CYP705A12, CYP705A16, CYP705A17P, CYP705A18, CYP705A22, CYP705A23, CYP705A24, CYP705A25, CYP705A28, CYP705A3, CYP705A30, CYP705A32, CYP705A33, CYP705A4, CYP705A6,
CYP705A9, CYP706A5, CYP707A2, CYP707A3, CYP707A4, CYP708A1, CYP708A2, CYP709B1, CYP709B2, CYP709B3, CYP71, CYP710A1, CYP710A2, CYP710A3, CYP710A4, CYP712A1, CYP712A2, CYP714A2, CYP715A1, CYP718, CYP71A12, CYP71A14, CYP71A15, CYP71A20, CYP71A23,
CYP71A24, CYP71A25, CYP71A26, CYP71A27, CYP71A28, CYP71B10, CYP71B11, CYP71B13, CYP71B14, CYP71B18, CYP71B2, CYP71B21, CYP71B23, CYP71B25, CYP71B26, CYP71B27, CYP71B28, CYP71B29, CYP71B35, CYP71B36, CYP71B37, CYP71B6, CYP71B7, CYP71B8, CYP721A1,
CYP724A1, CYP72A14, CYP72A8, CYP72A9, CYP735A1, CYP735A2, CYP76C1, CYP76C2, CYP76C4, CYP76C5, CYP76G1, CYP77A4, CYP77A6, CYP77A9, CYP78A10, CYP78A5, CYP78A6, CYP78A7, CYP78A8, CYP78A9, CYP79A3P, CYP79B2, CYP79B3, CYP79C1, CYP79C2,
CYP79F1, CYP81D11, CYP81D3, CYP81D4, CYP81D5, CYP81F2, CYP81F3, CYP81K1, CYP82C3, CYP82C4, CYP83B1, CYP84A4, CYP86A1, CYP86A2, CYP86A7, CYP86A8, CYP86B1, CYP86C1, CYP86C2, CYP86C3, CYP87A2, CYP88A3, CYP89A3, CYP89A6, CYP89A7,
CYP90D1, CYP91A2, CYP93D1, CYP94B1, CYP94B2, CYP94C1, CYP94D2, CYP96A10, CYP96A12, CYP96A14P, CYP96A15, CYP96A2, CYP96A8, CYP96A9, CYP97A3, CYP97B3, CYS1, CYS2, CYSA, CYSB, CYSD1, CYSD2, CYT1, CYTC-1, CYTC-2,
CYTC6A, D-CDES, D27, D6PK, D6PKL1, D6PKL2, DA1, DAA1, DABB1, DAC, DAD1, DAF1, DAN1, DAR2, DAR3, DAR4, DAR5, DAR6, DAU1, DAW1, DAZ2, DBE1, DCAF1, DCF, DCI1,
DCL1, DCL2, DCL3, DCP1, DCP2, DCP5, DCP5-L, DD46, DDB1A, DDB1B, DDF1, ddf2, DDI1, DEAR2, DEAR3, DEG11, DEG12, DEG13, DEG14, DEG15, DEG2, DEG3, DEG6, DEG7, DEG8,
DEG9, DEK1, DEL2, DEL3, delta-ADR, DELTA-OAT, DELTA-TIP, DELTA-VPE, DEP, DER1, DER2.2, DES1, DET2, DEX1, DFB, DFC, DFL1, DFO, DFR, DG1, DGAT2, DGD1, DGD2, DGK1, DGK2,
DGK3, DGK4, DGK5, DGK6, DGK7, DGL, DGL1, DGR2, DGS1, DHDPS2, DHNAT1, DHS, DHS1, DI19, DIC2, DIC3, DIM1A, DIM1B, DIN10, DIN11, DIN2, DIN4, DIN9, DIP2, DIR1,
DIR6, DIS1, DIS2, DiT1, DIT2.1, DiT2.2, DJ1B, DJ1D, DL1, DL1B, DL1C, DL1E, DLAH, DMC1, DME, DML1, DML2, DMP1, DMP7, DMR6, DMS11, DMS3, DMT2, DND1, DNF,
DNMT2, DOF1, DOF2, DOF2.4, DOG1, DOGT1, DOR, DOT2, DOT4, DOT5, DPA, DPA4, DPB, DPB2, DPBF2, DPD1, DPL1, DPMS1, DPMS3, DRB2, DRB4, DRD1, DREB19, DREB1A, DREB26,
DREB2A, DREB2B, DREB2C, DRH1, DRIP1, DRIP2, DRL1, DRM1, DRP3A, DRP3B, DRP4B, DRP5A, DRS1, DRT100, DRT101, DRT102, DSEL, DSK2, DSPTP1, DSS1(I), DSS1(V), DTA2, DTX1, DTX35, DUF4,
DUF7, DUF9, DUO3, DUR3, DWA1, DWA2, DWA3, DWF1, DWF4, DXPS3, DXR, DYT1, E1 ALPHA, E12A11, E13L3, E2F3, EARLI1, EB1B, EB1C, EBF1, EBF2, EBP, EBS1, EBS5, EC1.1,
EC1.5, ECA1, ECA2, ECA3, ECA4, ECB2, ECH2, ECHID, ECIP1, ECR1, ECS1, ECT1, ECT10, ECT2, ECT3, ECT5, ECT6, ECT7, ECT8, EDA1, EDA10, EDA12, EDA16, EDA18, EDA24,
EDA25, EDA3, EDA30, EDA31, EDA32, EDA36, EDA39, EDA40, EDA5, EDA6, EDA8, EDA9, EDD1, EDF3, EDL2, EDL3, EDM2, EDR1, EDR2, EDS1, EDS5, eEF-1Bb1, EEL, EER4, EER5,
EFE, EFR, EFS, EGL3, EGY2, EHD1, EHD2, EICBP.B, EID1, EIF2, EIF2 ALPHA, EIF2 BETA, EIF2 GAMMA, EIF3C, EIF3G1, EIF3K, EIF4A-2, EIF4A1, EIF4B1, EIF4B2, EIF4E, EIF4G, eIF6A, eIF6B, eIFiso4G1,
eIFiso4G2, EIL1, EIL2, EIN2, EIN3, EIN4, EIR1, ELC, ELC-Like, ELF4-L2, ELF4-L4, ELF5, ELF5A-1, ELF5A-3, ELF7, ELF8, ELF9, ELI3-1, ELIP1, ELO3, ELP, ELP1, ELP2, EMB1006, emb1027,
EMB1030, emb1067, EMB1075, EMB1135, emb1138, EMB1144, emb1187, emb1211, EMB1241, EMB1270, emb1273, emb1345, emb1379, emb1381, EMB140, emb1427, emb1441, EMB1444, emb1507, emb1513, emb1579, EMB1586, EMB1674, EMB1687, EMB1691,
emb1692, EMB1789, EMB1865, EMB1873, EMB1895, emb1967, emb1974, emb1997, emb2004, EMB2016, EMB2024, emb2076, emb2170, emb2204, EMB2247, EMB2271, EMB2279, EMB2296, emb2394, emb2410, emb2411, EMB2421, emb2444, emb2458, EMB25,
EMB2656, EMB269, EMB2729, EMB2730, emb2734, emb2735, emb2737, emb2739, emb2742, emb2746, EMB2753, EMB2754, EMB2756, EMB2759, EMB2762, EMB2763, EMB2765, EMB2766, EMB2768, EMB2769, EMB2770, EMB2771, EMB2773, EMB2777, EMB2785,
EMB2788, EMB2794, EMB2799, EMB2804, EMB2816, EMB3006, EMB3101, EMB3103, EMB3108, EMB3111, EMB3113, EMB3114, EMB3119, EMB3126, EMB3127, EMB3129, EMB3131, EMB3136, EMB3141, EMB3142, EMB3144, EMB506, EMB975, EMB976, EME1A,
EME1B, EMF1, EMF2, EML1, EML2, EML3, EML4, EMP1, ENDO2, ENDO3, ENDO4, ENDO5, ENGase85A, ENGase85B, ENO1, ENOC, ENODL1, ENODL10, ENODL11, ENODL12, ENODL13, ENODL16, ENODL18, ENODL2, ENODL20,
ENODL22, ENODL5, ENODL8, ENODL9, ENP, ENT4, ENT7, EOL1, EOL2, EPF2, ER, ERA1, ERCC1, ERD14, ERD2, ERD2B, ERD3, ERD4, ERD5, ERD9, ERDL6, ERF-1, ERF1, ERF1-1, ERF1-2,
ERF10, ERF104, ERF11, ERF110, ERF13, ERF14, ERF15, ERF3, ERF4, ERF5, ERF6, ERF71, ERF73, ERF8, ERG28, ERH3, ERL1, ERL2, ERMO2, ERO1, ERO2, ERS, ERS1, ERS2, ESC,
ESD4, ESE1, ESE2, ESE3, ESK1, ESL1, ESP, ESP1, ESP3, ESP4, ESR1, ET2, ETFQO, ETG1, ETO1, ETP1, ETP2, ETR1, ETR2, ETT, EULS3, EX1, EX2, EXGT-A3, EXL2,
EXL3, EXL4, EXL5, EXL6, EXL7, EXLB1, EXO, EXO70A1, EXO70A3, EXO70B2, EXO70C1, EXO70C2, EXO70D1, EXO70D2, EXO70D3, EXO70E2, EXO70F1, EXO70G1, EXO70H1, EXO70H2, EXO70H3, EXO70H4, EXO70H5, EXO70H7, EXO70H8,
EXO84B, EXP3, EXPA1, EXPA10, EXPA11, EXPA12, EXPA14, EXPA15, EXPA16, EXPA2, EXPA8, EXPA9, EXPB1, EXPB3, EXPB6, EXT13, EXT3, EYE, F2KP, F8H, FAAH, FAB1, FAB1A, FAB1B, FAB1C,
FAB1D, FAC19, FACT, FAD2, FAD3, FAD6, FAD7, FAD8, FAF1, FAF2, FAF3, FAH1, FAH2, FAMT, FANCM, FAO3, FAP1, FAP2, FAR1, FAR4, FAR5, FAR7, FAR8, FAS1, FASS,
FBA1, FBA2, FBA4, FBA5, FBA6, FBA7, FBA8, FBD1, FBH2, FBH3, FBH4, FBP, FBP7, FBR12, FBS1, FBS2, FBS3, FBW2, FBX2, FC1, FC2, FCLY, FD, FdC2, FDM1,
FDM2, FDM3, FDM4, FDM5, FEI1, FEI2, FER, FER2, FER4, FES1, Fes1A, Fes1B, FEY, FEZ, FH, FH19, FH3, Fh5, FH6, FH8, FHL, FHY1, FHY3, FIB2, FIB4,
FIE, FIO1, FIP1[V], FIP2, FIP37, FIS1B, FK, FKBP12, FKBP13, FKBP15-1, FKBP53, FKD1, FKF1, FKGP, FLA1, FLA10, FLA12, FLA15, FLA16, FLA17, FLA18, FLA2, FLA20, FLA21, FLA5,
FLA7, FLA9, FLK, FLN1, FLP, FLP1, FLS1, FLS2, FLS3, FLU, FMN/FHY, FMO, FMO GS-OX1, FMO GS-OX2, FMO GS-OX3, FMO GS-OX4, FMO GS-OX5, FMO1, FNR2, FOA1, FP3, FP6, FPF1, FPS1, FPS2,
FQR1, FRA3, FRA8, FRB1, FRD3, FRI, FRL1, FRL2, FRO1, FRO2, FRO3, FRO4, FRO5, FRO8, FRS1, FRS10, FRS11, FRS12, FRS3, FRS4, FRS5, FRS6, FRS7, FRS8, FRU,
FRUCT5, FT, FT1, FTIP1, FTRA1, FTRA2, FTSH1, ftsh10, FTSH11, FTSH12, ftsh3, ftsh4, FTSH6, ftsh7, FTSH8, ftsh9, FTSZ1-1, FTSZ2-2, FU, FUG1, FUR1, FUS3, FUS5, FUS6, FUS9,
FUT10, FUT11, FUT13, FUT2, FUT3, FUT4, FUT5, FUT6, FUT8, FUT9, FVE, FWA, FY, FYD, FYPP3, FZF, FZL, FZR2, G-TMT, G1, G18E, G3Pp1, G3Pp2, G3Pp3, G3Pp5,
G4, G6PD1, G6PD2, G6PD4, G6PD5, G6PD6, GA1, GA20OX3, GA20OX5, GA2OX4, GA2OX7, GA2OX8, GA3OX1, GA3OX2, GAD, GAD2, GAD3, GAD4, GAD5, GAE2, GAE3, GAE6, GAF1, GalAK, GALK,
GALS1, GALS2, GALS3, GAMMA CA1, GAMMA CAL1, GAMMA CAL2, GAMMA-ADAPTIN 1, GAMMA-VPE, GAMT1, GAMT2, GAPC1, GAPC2, GAPCP-1, GAS41, GASA2, GASA4, GAT1_2.1, GATA10, GATA12, GATA13, GATA14, GATA15, GATA16, GATA17, GATA19,
GATA20, GATA26, GATA29, GATA3, GATA4, GATA5, GATA6, GATA9, GATB, GATL10, GATL3, GATL4, GATL5, GATL6, GATL7, GAUT1, GAUT10, GAUT11, GAUT12, GAUT13, GAUT14, GAUT15, GAUT2, GAUT4, GAUT7,
GB1, GB2, GBF3, GBF4, GBF6, GBSS1, GC1, GC2, GC4, GC5, GC6, GCD1, GCH, GCL1, GCL2, GCN2, GCP4, GCS1, GCT, GDAP1, GDC1, GDH1, GDH2, GDH3, GDI,
GDPD2, GDPD3, GDPD5, GDPD6, GDU1, GDU2, GDU3, GDU4, GDU5, GDU6, GDU7, GEM, GER3, GEX1, GEX2, GEX3, GF14 PHI, GFAT, GG1, GGH1, GGH3, GGP1, GGP3, GGPS2, GGPS3,
GGPS4, GGPS6, GGT1, GGT2, GH3.17, GH3.4, GH3.9, GH9A1, GH9A4, GH9B1, GH9B11, GH9B12, GH9B13, GH9B16, GH9B17, GH9C1, GH9C2, GHR1, GI, GID1A, GID1C, GIF3, GIK, GIL1, GILP,
GIP1, GIS, GK-1, GL2, GLA1, GLB3, GLCAK, GlcNAc1pUT1, GlcNAc1pUT2, GLDH, GLDP1, GLDP2, GLE1, GLIP3, GLIP4, GLIP5, GLK2, GLL22, GLN1;4, GLP10, GLP4, GLP6, GLP7, GLR1.1, GLR1.3,
GLR1.4, GLR2, GLR2.1, GLR2.2, GLR2.4, GLR2.5, GLR2.6, GLR2.7, GLR2.8, GLR2.9, GLR3.3, GLR3.4, GLR3.5, GLR5, GLT1, GLTP1, GLTP2, GLTP3, GLU1, GLU2, GLX1, GLX2-4, GLX2-5, GLY1, GLY2,
GLYI7, GLYR1, GME, GMI1, GMII, GN, GNA1, GNL1, GNL2, GOA, GolS1, GolS10, GolS3, GolS5, GolS6, GONST1, GONST2, GONST3, GORK, GOS11, GOS12, GOX1, GOX2, GOX3, GP ALPHA 1,
GPAT2, GPAT3, GPAT4, GPAT5, GPAT6, GPAT7, GPAT8, GPAT9, GPCR, GPDHC1, GPP1, GPS1, GPT2, GPX1, GPX2, GPX3, GPX4, GPX5, GPX6, GR, GR-RBP1, GR1, GRF1, GRF10, GRF11,
GRF12, GRF13, GRF2, GRF3, GRF4, GRF5, GRF7, GRF8, GRF9, GRH1, GRI, GRIK1, GRIK2, GRL, GRP14, GRP18, GRP19, GRP23, GRP2B, GRP4, GRV2, GRX4, GRXC2, GrxC5, GRXS13,
GS1, GSA1, GSH1, GSK1, GSL03, GSL04, GSL05, GSL09, GSL1, GSL10, GSL11, GSL12, GSNAP, GSO1, GSO2, GSR 1, GSR2, GSTF10, GSTF12, GSTF3, GSTF4, GSTF5, GSTF9, GSTL1, GSTL2,
GSTT1, GSTU1, GSTU10, GSTU11, GSTU13, GSTU14, GSTU19, GSTU2, GSTU20, GSTU22, GSTU25, GSTU26, GSTU27, GSTU3, GSTU4, GSTU7, GSTU9, GSTZ1, GSTZ2, GT-1, GT13, GT18, GT72B1, GTA2, GTB1,
GTE2, GTE6, GTE7, GTE8, GTF2H2, GTG1, GTG2, GTL1, GTR1, GTR2, GulLO2, GulLO3, GulLO5, GulLO6, GulLO7, GUN5, GUS1, GUS2, GUS3, GUT15, GUT2, GXM2, GXM3, GYRA, GYRB2,
GYRB3, HA1, HA2, HA3, HA5, HA8, HA9, HAB1, HAC1, HAC12, HAC2, HAC4, HAC5, HAE, HAF01, HAF2, HAG1, HAI2, HAK5, HAL3A, HAM1, HAM4, HAOX1, HAP13, HAP8,
Haspin, HAT14, HAT2, HAT22, HAT3, HAT3.1, HB-1, HB-12, HB-2, HB-7, HB-8, HB16, HB18, HB2, HB21, HB22, HB23, HB26, HB31, HB33, HB34, HB40, HB5, HB52, HB53,
HB6, HBP1, HBP5, HBT, HCA2, HCAR, HCC1, HCC2, HCEF1, HCF101, HCF106, HCF107, HCF136, HCF152, HCF153, HCF164, HCF173, HCF208, HCF243, HCF244, HCHIB, HCS1, HD2B, HDA08, HDA15,
HDA18, HDA3, HDA6, HDA9, HDG1, HDG11, HDG12, HDG4, HDG7, HDG8, HDK, HDS, HDT4, HEB1, HEB2, HEC1, HEC2, HEI10, HEMA1, HEMA2, HEMA3, hemb2, HEME1, HEME2, hemf2,
HEMG2, HEN1, HEN2, HEN4, HERK1, HERK2, HESO1, HEXO1, HEXO2, HEXO3, HFR1, HGL1, HGO, HHP1, HHP2, HHP3, HHP4, HIK, HINT3, HINT4, HIP1, HIPL2, HIPP20, HIPP21, HIR1,
HIR2, HIRA, HIT1, HIT3, HK1, HK2, HK3, HK5, HKL1, HKL3, HKT1, HL, HLS1, HMA1, HMA2, HMA3, HMA4, HMA5, HMG, HMG1, HMG2, HMGA, HMGB1, HMGB2, HMGB3,
HMGB5, HMGB6, HMGS, HMT-1, HMT2, HMT3, HO2, HO3, HO4, HOL1, HON5, Hop1, Hop2, Hop3, HOS1, HOS15, HP6, HPL1, HPT1, HRB1, Hrd1A, HRS1, HS1, HSBP, HSD3,
HSF A4A, HSF3, HSFA1E, HSFA2, HSFA6B, HSFA9, HSFB2A, HSFB3, HSFB4, HSI2, HSL1, HSL2, HSP101, HSP17.4, HSP17.6II, HSP18.2, HSP60-3A, Hsp70-2, HSP81-2, Hsp89.1, HSP90.1, HSP93-III, HSPRO2, HST, HTA10,
HTA11, HTA12, HTA6, HTA7, HTB1, HTB11, HTB9, HTR11, HTR12, HUA2, HUB1, HUB2, HVA22A, HVA22C, HVA22D, HVA22E, HVA22F, HVA22G, HVA22H, HVA22J, HVA22K, HWS, HXK1, HXK2, HXK3,
HY5, HYD1, HYP1, HYR1, I-2, IAA1, IAA10, IAA11, IAA13, IAA14, IAA15, IAA18, IAA19, IAA2, IAA28, IAA29, IAA30, IAA31, IAA33, IAA7, IAA8, IAMT1, IAR1, IAR3, IAR4,
IBH1, IBM1, IBR1, IBR3, IBR5, IBS1, ICDH, ICK1, ICK3, ICK5, ICL, ICME-LIKE2, ICR1, ICU2, IDA, IDD1, IDD11, IDD12, IDD14, IDD16, IDD2, IDD4, IDD5, IDH1, IDH2,
IDL3, IDL4, IDL5, IDN2, IGMT2, IGMT5, IGPD, IIL1, IKU2, ILA, ILL3, ILL6, ILP1, ILR1, ILR2, ILR3, IM, IMB1, IMK2, IMP4, IMPA-1, IMPA-2, IMPA-4, IMPA-5, IMPA-6,
IMPA-8, IMPA-9, IMPL1, IMPL2, IMS1, IMS2, INDH, ING1, INH3, INO, INO80, INP1, INT1, INT2, INT4, INV-E, INVH, IOS1, IP5PI, IP5PII, iPGAM1, IPK1, IPK2a, IPK2BETA, IPP1,
IPP2, IPS1, IPT1, IPT2, IPT3, IPT5, IPT7, IQD1, IQD12, IQD18, IQD19, IQD22, IQD23, IQD24, IQD25, IQD26, IQD28, IQD29, IQD3, IQD30, iqd32, Iqd4, IQD6, iqd8, IRE,
IRE1A, IREG1, IREG2, IREG3, IRT1, IRT2, IRT3, IRX1, IRX15-L, IRX3, IRX9, IRX9-L, ISA1, ISA3, ISPD, ITN1, ITPK1, ITPK4, IVD, IWS1, IWS2, J11, J2, J20, J3,
J8, JAC1, JAG, JAL22, JAL34, JAR1, JASON, JAZ11, JAZ3, JAZ5, JAZ6, JAZ8, JKD, JLO, JMJ14, JMJD5, JMT, JOSL, JR1, KAB1, KAC1, KAC2, KAI2, KAK, KAN,
KAN2, KAN3, KAO2, KAPP, KASI, KAT2, KAT3, KAT5, KCO2, KCO3, KCO5, KCO6, KCR1, KCR2, KCS1, KCS11, KCS12, KCS13, KCS15, KCS16, KCS17, KCS2, KCS20, KCS3, KCS6,
KCS7, KCS9, KDR, KDTA, KEA1, KEA2, KEA3, KEA4, KEA5, KEA6, KEG, KEU, KICP-02, KIN10, Kin3, KINESIN-12B, KINESIN-13A, KING1, KIS, KLCR1, KLCR2, KMS2, KNAT2, KNAT3, KNAT4,
KNAT5, KNAT6, KNAT7, KNATM, KOB1, KOM, KOR2, KPHMT1, KPL, KRP2, KRP6, KT1, KT2/3, KT5, KTF1, KTI1, KU70, KU80, KUF1, KUOX1, KUP10, KUP11, KUP3, KUP5, KUP6,
KUP7, KUP9, La1, LAC1, LAC13, LAC14, LAC17, LAC3, LAC5, LAC6, LAC7, LACS1, LACS2, LACS4, LACS6, LACS7, LACS8, LACS9, LAF1, LAF3, LAG13, LAP2, LARP1a, LARP1b, LARP1c,
LARP6a, LARP6b, LAS, LAS1, LATE, LAX1, LAX2, LAX3, LAZ1, LAZ5, LBA1, LBD1, LBD11, LBD14, LBD15, LBD16, LBD18, LBD20, LBD22, LBD24, LBD29, LBD32, LBD35, LBD37, LBD38,
LBD39, LBD4, LBD41, LBD42, LBD5, LBD7, LBD8, LBD9, LBO1, LCAT3, LCB1, LCB2, LCBK1, LCBK2, LCD1, LCR, LCR10, LCR12, LCR15, LCR16, LCR24, LCR29, LCR30, LCR33, LCR37,
LCR42, LCR48, LCR49, LCR51, LCR55, LCR56, LCR58, LCR59, LCR60, LCR62, LCR63, LCR71, LCR75, LCR81, LCR86, LCV1, LCV3, LD, LDA, LDL1, LDL2, LDL3, LDOX, LEA14, LEA18
